Organism: Xenopus tropicalis
Source: Gene Ontology annotations
Aspect: biological process
Evidence codes: IEA electronic annotation

Genes annotated directly (3):
- espl1 (extra spindle pole bodies like 1, separase): acts upstream of or within, IEA
- ncapd3 (non-SMC condensin II complex subunit D3): acts upstream of or within, IEA
- wapl (WAPL cohesin release factor): acts upstream of or within, IEA

Further genes annotated to more specific terms (143):
- abraxas1 (abraxas 1, BRCA1 A complex subunit)
- abraxas2 (abraxas 2, BRISC complex subunit)
- akap8 (A-kinase anchoring protein 8)
- akap8l (A-kinase anchoring protein 8 like)
- ankle1 (ankyrin repeat and LEM domain containing 1)
- ankle2 (ankyrin repeat and LEM domain containing 2)
- ankrd53 (ankyrin repeat domain 53)
- arhgef10 (Rho guanine nucleotide exchange factor 10)
- atm (ATM serine/threonine kinase)
- aurka (aurora kinase A)
- aurkb (aurora kinase B)
- bccip (BRCA2 and CDKN1A interacting protein)
- brip1 (BRCA1 interacting DNA helicase 1)
- brme1 (break repair meiotic recombinase recruitment factor 1)
- brox (BRO1 domain and CAAX motif containing)
- c4h1orf146 (chromosome 4 C1orf146 homolog)
- ccnb1 (cyclin B1)
- ccnb1.2 (cyclin B1 gene 2)
- ccnb1ip1 (cyclin B1 interacting protein 1, E3 ubiquitin protein ligase)
- cdca8
- cdca9
- cenpc (centromere protein C)
- cenpi (centromere protein I)
- cenpk (centromere protein K)
- cenps (centromere protein S)
- cenpx (centromere protein X)
- champ1 (chromosome alignment maintaining phosphoprotein 1)
- chmp2a (charged multivesicular body protein 2A)
- chmp4b (charged multivesicular body protein 4B)
- chmp7 (charged multivesicular body protein 7)
- clasp1 (cytoplasmic linker associated protein 1)
- cntd1 (cyclin N-terminal domain containing 1)
- cul3 (cullin 3)
- dmc1 (DNA meiotic recombinase 1)
- eme1 (essential meiotic structure-specific endonuclease 1)
- eme2 (essential meiotic structure-specific endonuclease subunit 2)
- eml4 (echinoderm microtubule associated protein like 4)
- ercc4 (excision repair cross-complementation group 4)
- fancd2 (FA complementation group D2)
- fignl1 (fidgetin-like 1)
- grb2 (growth factor receptor bound protein 2)
- hfm1 (HFM1, ATP-dependent DNA helicase homolog)
- hormad1 (HORMA domain containing 1)
- iho1 (interactor of HORMAD1 1)
- incenp (inner centromere protein)
- kash5 (KASH domain containing 5)
- kif11 (kinesin family member 11)
- kif20b (kinesin family member 20B)
- kif23 (kinesin family member 23)
- kif3b (kinesin family member 3B)
- klhl22 (kelch like family member 22)
- knstrn (kinetochore localized astrin (SPAG5) binding protein)
- kntc1 (kinetochore associated 1)
- LOC100485551 (protein spire homolog 1)
- LOC100488959 (meiosis-specific coiled-coil domain-containing protein MEIOC)
- LOC100496184
- LOC116408313 (protein TASOR-like)
- m1ap (meiosis 1 associated protein)
- mad1l1 (mitotic arrest deficient 1 like 1)
- mael (maelstrom spermatogenic transposon silencer)
- majin (membrane anchored junction protein)
- map10 (microtubule associated protein 10)
- map9 (microtubule associated protein 9)
- mapre1 (microtubule associated protein RP/EB family member 1)
- mei1 (meiotic double-stranded break formation protein 1)
- mei4 (meiosis-specific 4 homolog (S. cerevisiae))
- meiob (meiosis specific with OB domains)
- meioc.2 (meiosis-specific coiled-coil domain-containing protein MEIOC gene 2)
- mis12 (MIS12 kinetochore complex component)
- mnd1
- msh4 (mutS homolog 4)
- msh5 (mutS homolog 5)
- mtrr (5-methyltetrahydrofolate-homocysteine methyltransferase reductase)
- mus81 (MUS81 structure-specific endonuclease subunit)
- mzt1 (mitotic spindle organizing protein 1)
- ncapd2 (non-SMC condensin I complex subunit D2)
- ncapg (non-SMC condensin I complex subunit G)
- ncapg2 (non-SMC condensin II complex subunit G2)
- ncaph (non-SMC condensin I complex subunit H)
- ncaph2 (non-SMC condensin II complex subunit H2)
- ndc80 (NDC80 kinetochore complex component)
- nde1 (nudE neurodevelopment protein 1)
- ndel1 (nudE neurodevelopment protein 1 like 1)
- nsl1 (NSL1, MIS12 kinetochore complex component)
- nusap1 (nucleolar and spindle associated protein 1)
- phf13 (PHD finger protein 13)
- ppp1cc (protein phosphatase 1, catalytic subunit, gamma isozyme)
- ppp2r2d (protein phosphatase 2 regulatory subunit B, delta)
- prc1 (protein regulator of cytokinesis 1)
- prc1.2 (protein regulator of cytokinesis 1, gene 2)
- psmc3ip (PSMC3 interacting protein)
- rabggtb (Rab geranylgeranyltransferase subunit beta)
- racgap1 (Rac GTPase activating protein 1)
- racgap1.2 (Rac GTPase activating protein 1 gene2)
- rad51 (RAD51 recombinase)
- rad51c (RAD51 paralog C)
- rad51d (RAD51 paralog D)
- rad54b (RAD54 homolog B)
- rad54l (RAD54 like)
- ran (RAN, member RAS oncogene family)
- reep4 (receptor accessory protein 4)
- rmi1 (RecQ mediated genome instability 1)
- rnf212 (ring finger protein 212)
- rnf212b (ring finger protein 212B)
- seh1l (SEH1 like nucleoporin)
- sgo1 (shugoshin 1)
- sgo2 (shugoshin 2)
- sgo2p
- shoc1 (shortage in chiasmata 1)
- six6os1 (six6 opposite strand transcript 1)
- ska1 (spindle and kinetochore associated complex subunit 1)
- ska3 (spindle and kinetochore associated complex subunit 3)
- slx4 (SLX4 structure-specific endonuclease subunit)
- smc4 (structural maintenance of chromosomes 4)
- snrnp200
- spast (spastin)
- spata22 (spermatogenesis associated 22)
- spdl1 (spindle apparatus coiled-coil protein 1)
- spice1 (spindle and centriole associated protein 1)
- spire1 (spire-type actin nucleation factor 1)
- spire2 (spire-type actin nucleation factor 2)
- spo11 (SPO11 initiator of meiotic double strand breaks)
- syce1 (synaptonemal complex central element protein 1)
- syce2 (synaptonemal complex central element protein 2)
- syce3 (synaptonemal complex central element protein 3)
- sycp1 (synaptonemal complex protein 1)
- terb1 (telomere repeat binding bouquet formation protein 1)
- terb2 (telomere repeat binding bouquet formation protein 2)
- tex11 (testis expressed 11)
- tex14 (testis expressed 14, intercellular bridge forming factor)
- tex15 (testis expressed 15, meiosis and synapsis associated)
- TGas113e22.1
- top2a (DNA topoisomerase II alpha)
- top2b (DNA topoisomerase II beta)
- tpx2 (TPX2, microtubule-associated)
- trip13 (thyroid hormone receptor interactor 13)
- trmt9bl (tRNA methyltransferase 9B like)
- tubg1 (tubulin gamma 1)
- ube2s (ubiquitin conjugating enzyme E2 S)
- usp16 (ubiquitin specific peptidase 16)
- XB5759208 (protein brambleberry-like)
- XB5905938 (provisional ortholog of PTTG1 regulator of sister chromatid separation, securin)
- znf207 (zinc finger protein 207)

GO term: nuclear division
The division of a cell nucleus into two nuclei, with DNA and other nuclear contents distributed between the daughter nuclei.
Identifier: GO:0000280
Parent terms: is a organelle fission
Child terms with annotated genes: meiotic nuclear division (75); mitotic nuclear division (73)
